GOBP_NEGATIVE_REGULATION_OF_TRANSPORTER_ACTIVITY
Homo sapiens, MSigDB 2026.2.Hs, GO biological process

negative regulation of transporter activity

Exact source: GO:0032410

Members (23):
CBARP, LGI1, SLN, CALM3, GPR35, PLN, ADAM23, CALM1, CALM2, GOPC, TLR9, KCNRG, CACNA1F, CRHR1, KCNE1, KCNE3, KCNQ1, UBQLN1, ANK3, CTTNBP2NL, TCAF2, FMR1, KCNE2
